Organism: Candida dubliniensis CD36
Source: Gene Ontology annotations
Aspect: cellular component
Evidence codes: IEA electronic annotation

Genes annotated directly (1):
- CD36_10560 (microtubule-binding protein): located in, IEA

Further genes annotated to more specific terms (1):
CD36_87640

GO term: mitotic spindle astral microtubule
Any of the mitotic spindle microtubules that radiate in all directions from the spindle poles and are thought to contribute to the forces that separate the poles and position them in relation to the rest of the cell.
Identifier: GO:0061673
Parent terms: is a astral microtubule; part of mitotic spindle
Child terms with annotated genes: mitotic spindle astral microtubule end (1)
